Phenotype: Muscular subvalvular aortic stenosis
Species: Homo sapiens
Database: Human Phenotype Ontology gene annotations
Description: A type of subvalvular aortic stenosis resulting from thickening of the musculature of the interventricular septum, which results in obstruction to blood flow through the left-ventricular outflow tract.
Identifier: HP:0001691
Synonyms: Muscular subaortic stenosis
Parent terms: is a Subvalvular aortic stenosis

Genes with this phenotype in their diseases (1):
- FXN (frataxin): Friedreich ataxia 2 (OMIM:601992)
